# tRNA-guanosine(34) queuine transglycosylase activity

Organism: Escherichia coli K-12
Source: Gene Ontology annotations
Aspect: molecular function
Evidence codes: IDA direct assay; IEA electronic annotation

Catalysis of the reaction: guanosine34 in tRNA + queuine = guanine + queuosine34 in tRNA.

Genes annotated directly (1):
- tgt (tRNA-guanine transglycosylase): enables, IDA PMID:8323579; IEA

Identifier: GO:0008479
Synonyms: eTGT; queuine tRNA-ribosyltransferase; queuine(34) transfer ribonucleate ribosyltransferase; tRNA-guanosine(34) queuine transglycosylase
Parent terms: is a pentosyltransferase activity; is a catalytic activity, acting on a tRNA
